# Tyr pkinase

Organism: Homo sapiens
Source: Enrichr library Pfam InterPro Domains
Set type: genes whose proteins contain a domain or belong to a family
Resource: ftp://ftp.ebi.ac.uk/pub/databases/interpro/

Genes (93):
- FGR (FGR proto-oncogene, Src family tyrosine kinase)
- PTK7 (protein tyrosine kinase 7 (inactive))
- IPR001245
- FGFR3 (fibroblast growth factor receptor 3)
- JAK3 (Janus kinase 3)
- MUSK (muscle associated receptor tyrosine kinase)
- EPHB2 (EPH receptor B2)
- NTRK2 (neurotrophic receptor tyrosine kinase 2)
- ZAP70 (zeta chain of T cell receptor associated protein kinase 70)
- EPHA8 (EPH receptor A8)
- FLT3 (fms related receptor tyrosine kinase 3)
- CSK (C-terminal Src kinase)
- JAK2 (Janus kinase 2)
- KSR1 (kinase suppressor of ras 1)
- ALK (ALK receptor tyrosine kinase)
- TNK2 (tyrosine kinase non receptor 2)
- ILK (integrin linked kinase)
- EPHA7 (EPH receptor A7)
- ERBB2 (erb-b2 receptor tyrosine kinase 2)
- BMX (BMX non-receptor tyrosine kinase)
- MATK (megakaryocyte-associated tyrosine kinase)
- EPHB3 (EPH receptor B3)
- MAP3K20 (mitogen-activated protein kinase kinase kinase 20)
- STYK1 (STY kinase 1)
- SRC (SRC proto-oncogene, non-receptor tyrosine kinase)
- FGFR2 (fibroblast growth factor receptor 2)
- INSRR (insulin receptor related receptor)
- ERBB3 (erb-b2 receptor tyrosine kinase 3)
- KIT (KIT proto-oncogene, receptor tyrosine kinase)
- FLT4 (fms related receptor tyrosine kinase 4)
- LCK (LCK proto-oncogene, Src family tyrosine kinase)
- ABL1 (ABL proto-oncogene 1, non-receptor tyrosine kinase)
- LMTK1 (lemur tail kinase 1)
- EGFR (epidermal growth factor receptor)
- EPHA1 (EPH receptor A1)
- EPHA4 (EPH receptor A4)
- RYK (receptor like tyrosine kinase)
- LYN (LYN proto-oncogene, Src family tyrosine kinase)
- FER (FER tyrosine kinase)
- ROR2 (ROR family WNT receptor 2)
- EPHA5 (EPH receptor A5)
- PTK2B (protein tyrosine kinase 2 beta)
- TEC (tec protein tyrosine kinase)
- CSF1R (colony stimulating factor 1 receptor)
- FYN (FYN proto-oncogene, Src family tyrosine kinase)
- NTRK1 (neurotrophic receptor tyrosine kinase 1)
- EPHA2 (EPH receptor A2)
- TXK (TXK tyrosine kinase)
- LTK (leukocyte receptor tyrosine kinase)
- LMTK2 (lemur tail kinase 2)
- TNNI3K (TNNI3 interacting kinase)
- EPHA6 (EPH receptor A6)
- ITK (IL2 inducible T cell kinase)
- RET (ret proto-oncogene)
- FES (FES proto-oncogene, tyrosine kinase)
- ABL2 (ABL proto-oncogene 2, non-receptor tyrosine kinase)
- TYRO3 (TYRO3 protein tyrosine kinase)
- EPHB4 (EPH receptor B4)
- MET (MET proto-oncogene, receptor tyrosine kinase)
- FLT1 (fms related receptor tyrosine kinase 1)
- BTK (Bruton tyrosine kinase)
- SRMS (src-related kinase lacking C-terminal regulatory tyrosine and N-terminal myristylation sites)
- MERTK (MER proto-oncogene, tyrosine kinase)
- TIE1 (tyrosine kinase with immunoglobulin like and EGF like domains 1)
- KDR (kinase insert domain receptor)
- FGFR4 (fibroblast growth factor receptor 4)
- ERBB4 (erb-b2 receptor tyrosine kinase 4)
- EPHB6 (EPH receptor B6)
- PTK2 (protein tyrosine kinase 2)
- BLK (BLK proto-oncogene, Src family tyrosine kinase)
- PKDCC (protein kinase domain containing, cytoplasmic)
- TEX14 (testis expressed 14, intercellular bridge forming factor)
- TNK1 (tyrosine kinase non receptor 1)
- NTRK3 (neurotrophic receptor tyrosine kinase 3)
- SYK (spleen associated tyrosine kinase)
- ROR1 (ROR family WNT receptor 1)
- ROS1 (ROS proto-oncogene 1, receptor tyrosine kinase)
- PDGFRA (platelet derived growth factor receptor alpha)
- NPR1 (natriuretic peptide receptor 1)
- HCK (HCK proto-oncogene, Src family tyrosine kinase)
- EPHA3 (EPH receptor A3)
- DDR1 (discoidin domain receptor tyrosine kinase 1)
- IGF1R (insulin like growth factor 1 receptor)
- PDGFRB (platelet derived growth factor receptor beta)
- PTK6 (protein tyrosine kinase 6)
- FRK (fyn related Src family tyrosine kinase)
- DDR2 (discoidin domain receptor tyrosine kinase 2)
- TYK2 (tyrosine kinase 2)
- YES1 (YES proto-oncogene 1, Src family tyrosine kinase)
- EPHA10 (EPH receptor A10)
- EPHB1 (EPH receptor B1)
- MST1R (macrophage stimulating 1 receptor)
- FGFR1 (fibroblast growth factor receptor 1)
